Organism: Homo sapiens
Source: Enrichr library DisGeNET
Set type: genes associated with a disease
Resource: https://www.disgenet.org

Genes (14):
ALK BSG CHRNA3 CYP1A1 CYP2B6 CYP2D6 EGFR GSTM1 GSTT1 KRAS LAPTM4B MIR21 NISCH TP53

Gene set: Smoker's lung
